Relations of Homo sapiens RD3L in curated interaction databases, through Pathway Commons

RD3L interacts with HSPA9 (IntAct/BioGRID) [PMID 30021884]; WRAP73 (IntAct) [PMID 17353931].